Organism: Homo sapiens
Source: Rat Genome Database disease ontology annotations
Evidence codes: EXP inferred from experiment; IAGP association of genotype and phenotype; IEP expression pattern; ISO sequence orthology; ISS sequence or structural similarity

Genes annotated directly (15):
- BAZ1B (bromodomain adjacent to zinc finger domain 1B): EXP from CTD PMID:16448863; IAGP from ClinVar; ISS from MouseDO
- BUD23 (BUD23 rRNA methyltransferase and ribosome maturation factor): IAGP PMID:11978965
- CLIP2 (CAP-Gly domain containing linker protein 2): ISO PMID:12195424; ISS from MouseDO
- DLG4 (discs large MAGUK scaffold protein 4): EXP from CTD PMID:20952458; ISS from MouseDO
- DNAJC30 (DnaJ heat shock protein family (Hsp40) member C30): IAGP PMID:12073013
- EIF4H (eukaryotic translation initiation factor 4H): IAGP PMID:8812460; ISS from MouseDO
- ELN (elastin): EXP from CTD; IAGP from ClinVar PMID:10942104; IAGP from ClinVar PMID:17576681; 4 more
- FKBP6 (FKBP prolyl isomerase family member 6 (inactive)): IAGP PMID:9782077
- FZD3 (frizzled class receptor 3): IAGP PMID:9147651
- GTF2I (general transcription factor IIi): EXP from CTD PMID:20007321; ISS from MouseDO
- GTF2IRD1 (GTF2I repeat domain containing 1): EXP from CTD PMID:20007321; ISS from MouseDO
- LAT2 (linker for activation of T cells family member 2): IAGP PMID:11003705
- MLXIPL (MLX interacting protein like): EXP from CTD
- NCF1 (neutrophil cytosolic factor 1): IAGP PMID:16532385
- RCC1L (RCC1 like): IAGP PMID:12073013

Genes annotated directly: ISS from MouseDO (4):
- FZD9 (frizzled class receptor 9)
- LIMK1 (LIM domain kinase 1)
- LOX (lysyl oxidase)
- SRC (SRC proto-oncogene, non-receptor tyrosine kinase)

Disease: Williams-Beuren syndrome
A syndrome that is characterized by mild to moderate intellectual disability, a broad forehead, a short nose with a broad tip, full cheeks, and a wide mouth with full lips and difficulty with visual-spatial tasks and has material basis in hemizygous deletion of 1.5 to 1.8 Mb on chromosome 7q11.23.
Identifier: DOID:1928
Synonyms: Beuren syndrome; chromosome 7q11.23 deletion syndrome; chromosome 7q11.23 deletion syndrome, 1.5- to 1.8-MB; Fanconi Schlesinger syndrome; hypercalcemia-supravalvar aortic stenoses; hypercalcemia supravalvar aortic stenosis
Parent terms: is a autosomal dominant disease; is a chromosomal deletion syndrome; is a intellectual disability; is a supravalvular aortic stenosis
